L-alpha-amino acid transmembrane transport
Mus musculus, Gene Ontology annotations

The directed movement of L-alpha-amino acid across a membrane by means of some agent such as a transporter or a pore.

Identifier: GO:1902475
Parent terms: is a amino acid transmembrane transport; is a L-amino acid transport; is a carboxylic acid transmembrane transport
Child terms with annotated genes: L-glutamate transmembrane transport (29); L-aspartate transmembrane transport (12); L-histidine transmembrane transport (6); L-kynurenine transmembrane transport (1); L-ornithine transmembrane transport (6); L-lysine transmembrane transport (11); L-cysteine transmembrane transport (4); L-valine transmembrane transport (1); L-leucine import across plasma membrane (5); L-glutamine import across plasma membrane (5); L-asparagine import across plasma membrane (1); L-serine import across plasma membrane (3); L-arginine transmembrane transport (19); L-proline transmembrane transport (3); L-tryptophan transmembrane transport (1); L-alanine transmembrane transport (5)
Aspect: biological process
Evidence codes: IEA electronic annotation; ISO sequence orthology

Genes annotated directly (3):
- Slc7a2 (solute carrier family 7 (cationic amino acid transporter, y+ system), member 2): involved in, ISO
- Slc38a1 (solute carrier family 38, member 1): involved in, ISO; IEA
- Slc22a2 (solute carrier family 22 (organic cation transporter), member 2): involved in, IEA; ISO

Genes annotated directly: involved in, IEA (10):
Slc7a12 Slc47a1 Slc38a10 Slc38a8 Slc25a45 Slc38a11 Slc47a2 Slc43a2 Slc7a10 Nat3

Further genes annotated to more specific terms (59):
- Arl6ip5 (ADP-ribosylation factor-like 6 interacting protein 5)
- AU018091 (expressed sequence AU018091)
- Cln3 (CLN3 lysosomal/endosomal transmembrane protein, battenin)
- Cln8 (CLN8 transmembrane ER and ERGIC protein)
- Epm2a (epilepsy, progressive myoclonic epilepsy, type 2 gene alpha)
- Grik1 (glutamate receptor, ionotropic, kainate 1)
- Grm1 (glutamate receptor, metabotropic 1)
- Kcnj10 (potassium inwardly-rectifying channel, subfamily J, member 10)
- Mfsd12 (major facilitator superfamily domain containing 12)
- Ntsr1 (neurotensin receptor 1)
- Psen1 (presenilin 1)
- Slc11a1 (solute carrier family 11 (proton-coupled divalent metal ion transporters), member 1)
- Slc13a3 (solute carrier family 13 (sodium-dependent dicarboxylate transporter), member 3)
- Slc15a4 (solute carrier family 15, member 4)
- Slc17a6 (solute carrier family 17 (sodium-dependent inorganic phosphate cotransporter), member 6)
- Slc17a7 (solute carrier family 17 (sodium-dependent inorganic phosphate cotransporter), member 7)
- Slc17a8 (solute carrier family 17 (sodium-dependent inorganic phosphate cotransporter), member 8)
- Slc1a1 (solute carrier family 1 (neuronal/epithelial high affinity glutamate transporter, system Xag), member 1)
- Slc1a2 (solute carrier family 1 (glial high affinity glutamate transporter), member 2)
- Slc1a3 (solute carrier family 1 (glial high affinity glutamate transporter), member 3)
- Slc1a4 (solute carrier family 1 (glutamate/neutral amino acid transporter), member 4)
- Slc1a5 (solute carrier family 1 (neutral amino acid transporter), member 5)
- Slc1a6 (solute carrier family 1 (high affinity aspartate/glutamate transporter), member 6)
- Slc1a7 (solute carrier family 1 (glutamate transporter), member 7)
- Slc25a12 (solute carrier family 25 (mitochondrial carrier, Aralar), member 12)
- Slc25a13 (solute carrier family 25 (mitochondrial carrier, adenine nucleotide translocator), member 13)
- Slc25a15 (solute carrier family 25 (mitochondrial carrier ornithine transporter), member 15)
- Slc25a18 (solute carrier family 25 (mitochondrial carrier), member 18)
- Slc25a2 (solute carrier family 25 (mitochondrial carrier, ornithine transporter) member 2)
- Slc25a22 (solute carrier family 25 (mitochondrial carrier, glutamate), member 22)
- Slc25a29 (solute carrier family 25 (mitochondrial carrier, palmitoylcarnitine transporter), member 29)
- Slc38a2 (solute carrier family 38, member 2)
- Slc38a3 (solute carrier family 38, member 3)
- Slc38a4 (solute carrier family 38, member 4)
- Slc38a5 (solute carrier family 38, member 5)
- Slc38a6 (solute carrier family 38, member 6)
- Slc38a9 (solute carrier family 38, member 9)
- Slc3a1 (solute carrier family 3, member 1)
- Slc3a2 (solute carrier family 3 (activators of dibasic and neutral amino acid transport), member 2)
- Slc43a1 (solute carrier family 43, member 1)
- Slc66a1 (solute carrier family 66 member 1)
- Slc6a14 (solute carrier family 6 (neurotransmitter transporter), member 14)
- Slc6a20a (solute carrier family 6 (neurotransmitter transporter), member 20A)
- Slc6a20b (solute carrier family 6 (neurotransmitter transporter), member 20B)
- Slc7a1 (solute carrier family 7 (cationic amino acid transporter, y+ system), member 1)
- Slc7a11 (solute carrier family 7 (cationic amino acid transporter, y+ system), member 11)
- Slc7a13 (solute carrier family 7, (cationic amino acid transporter, y+ system) member 13)
- Slc7a3 (solute carrier family 7 (cationic amino acid transporter, y+ system), member 3)
- Slc7a4 (solute carrier family 7 (cationic amino acid transporter, y+ system), member 4)
- Slc7a5 (solute carrier family 7 (cationic amino acid transporter, y+ system), member 5)
- Slc7a6 (solute carrier family 7 (cationic amino acid transporter, y+ system), member 6)
- Slc7a7 (solute carrier family 7 (cationic amino acid transporter, y+ system), member 7)
- Slc7a8 (solute carrier family 7 (cationic amino acid transporter, y+ system), member 8)
- Slc7a9 (solute carrier family 7 (cationic amino acid transporter, y+ system), member 9)
- Tmem44 (transmembrane protein 44)
- Ttyh1 (tweety family member 1)
- Ttyh2 (tweety family member 2)
- Ttyh3 (tweety family member 3)
- Ucp2 (uncoupling protein 2 (mitochondrial, proton carrier))
